Organism: Schizosaccharomyces pombe
Source: PomBase single-locus phenotype annotations

Genes whose perturbation gives this phenotype (2):
- int6 (translation initiation factor): int6delta (deletion, microscopy) PMID:11121040
- moe1 (translation initiation factor eIF3d): moe1delta (deletion, microscopy) PMID:11121040

Phenotype: viable curved, elongated, swollen vegetative cell
A cell morphology phenotype in which a vegetatively growing cell is viable, is longer and has a larger volume than normal, and is curved along the long axis. In a curved cell, the long axis follows a smooth bend rather than a straight line.
Identifier: FYPO:0004703
Synonyms: curved elongated swollen viable cell; viable curved swollen elongated cell; viable curved, elongated, swollen cell during vegetative growth
Parent terms: is a viable curved elongated vegetative cell; is a viable swollen vegetative cell with abnormal cell shape; is a viable swollen elongated vegetative cell
